Organism: Homo sapiens
Source: Harmonizome dataset TISSUES Text-mining Tissue Protein Expression Evidence Scores
Set type: tissue
Association: protein-tissue associations from automated text-mining of biomedical literature
Measurement: association by text-mining

Genes (247):
CASK, TAC1, KCNMA1, P2RX3, TRPV1, P2RX1, NGF, TRPM8, ADRB3, PDE5A, CHRM3, TACR2, GJA1, SLC18A3, CALCA, EGFL6, KLK3, GJC1, ACHE, KCNN3, NPS, AASDHPPT, TRPV4, NPY, UPK2,
SMTN, LPP, CALD1, PPP1R14A, TRPA1, ARMC9, TSPO, BCHE, TAGLN, TACR1, P2RX2, CDH11, ADRB2, GABBR1, TH, CAVIN1, BHLHE22, HPD, KNG1, SMUG1, ADRA1D, GAL, EDN1, TRPM4, MYL6,
ADRA1A, HBEGF, PDE4A, TRPC7, CHAT, PNOC, MYLK, ZNF135, ZNF77, SPAG7, IMMP2L, OR10T2, ELN, NOS3, MYH11, SST, CAV1, AVP, RHOF, DBH, VIP, FGF2, HPSE2, UST, ADRB1,
LRIG2, GUCY2C, NPR1, FOS, ASIC1, TGFB1, ENTPD2, KRT20, EDNRA, KRT7, VPS72, CSN3, SKAP2, COL3A1, TPCN2, HTR3A, PIDD1, KCNJ8, HOMER3, ARHGEF12, CNR1, TACR3, PTGS2, SNAP25, CALM3,
CALM2, CALM1, MRPL12, HBA1, HBA2, PARP15, FN1, MYOCD, KCNQ4, BATF2, CD34, ODF2, KCNA2, ACER3, UPK3A, PURA, ADCYAP1, ABCC8, CERS4, RNASE3, PDPN, SHH, CRIM1, PPT1, KCNN2,
ECI1, GRHL3, GCOM1, MYLK3, PECR, ESR1, NOVA2, ACP3, FOLH1, GLI1, CMA1, BCR, HTR3B, GZMM, SIVA1, BCL2L12, DNAH8, FAT4, P2RY6, SACS, PTPRS, TNKS2, DES, SGCB, ADCY2,
PGF, PDYN, AP1M2, ACTB, BRAF, KCNQ1, IL6, BDNF, AP2M1, HCN3, PPP1R12A, KCNQ2, NELFCD, DICER1, BDKRB1, NAPEPLD, ACTG1, COLEC12, NOS1, CYP2D7, MYL12A, PLA2G1B, P2RY1, SCIN, GLB1,
EGFR, HOMER2, HRH1, ACE, KCNB2, CYP2D6, PTGS1, HCN2, CHAD, MBTPS2, ANO1, KCNA4, MCM5, PCNA, PPIG, PTCH1, SLC5A7, CDH1, COL6A1, CNR2, PRSS21, ITGA2, PSD, UPK1A, NEUROD1,
HTR1A, P2RX4, KLHL27, COL1A1, EPB41L1, VIPR1, CAV2, ERAS, CLCN6, FAP, CHRM4, SGCG, SLC10A1, MFAP2, ASIC3, ALB, CDIPT, LGR5, AKAP17A, CS, AADAT, PZP, KCNK4, RHOD, LCA10,
PERP, RYR2, AQP2, DDC, KCNK10, MDH2, IRGM, KCNQ5, SV2A, MDH1, TRIB3, STK10, RYR1, KCNA6, SHC4, TMEM245, PSAT1, CACNA1C, MBP, H1-5, PTGDS, TRIM25

Gene set: bladder wall
